Pathway: Lamivudine Metabolism Pathway
Species: Homo sapiens
Database: PathWhiz, Enrichment Map gene sets
Identifier: PW000625

Genes (18):
- ABCB1 (ATP binding cassette subfamily B member 1)
- ABCC1 (ATP binding cassette subfamily C member 1 (ABCC1 blood group))
- ABCC2 (ATP binding cassette subfamily C member 2)
- ABCC3 (ATP binding cassette subfamily C member 3)
- ABCC4 (ATP binding cassette subfamily C member 4 (PEL blood group))
- ABCG2 (ATP binding cassette subfamily G member 2 (JR blood group))
- CHPT1 (choline phosphotransferase 1)
- CMPK1 (cytidine/uridine monophosphate kinase 1)
- DCK (deoxycytidine kinase)
- NME1 (NME/NM23 nucleoside diphosphate kinase 1)
- NT5C (5', 3'-nucleotidase, cytosolic)
- PCYT1A (phosphate cytidylyltransferase 1A, choline)
- PCYT2 (phosphate cytidylyltransferase 2, ethanolamine)
- PGK1 (phosphoglycerate kinase 1)
- SLC22A1 (solute carrier family 22 member 1)
- SLC22A2 (solute carrier family 22 member 2)
- SLC22A3 (solute carrier family 22 member 3)
- SULT1A1 (sulfotransferase family 1A member 1)
